Relations of Homo sapiens ANO4 in MSigDB transcription factor motif sets, through Pathway Commons

ANO4 has its expression controlled by ESRRA; LEF1.